Organism: Macaca mulatta
Source: Gene Ontology annotations
Aspect: biological process
Evidence codes: IBA biological aspect of ancestor; IEA electronic annotation; ISS sequence or structural similarity

Genes annotated directly (4):
- LEP (leptin): involved in, IBA
- RETN (resistin): involved in, IBA
- IGFBP2: involved in, ISS
- SLC2A1 (solute carrier family 2 member 1): involved in, IBA

Genes annotated directly: involved in, IEA (18):
CRY1, CRY2, EGR1, EIF6, GHRHR, INPP5K, IRS1, KCNQ1, MEAK7, OGT, PCK1, SESN3, SIRT1, SORT1, TRPV4, TSC1, ZBED3, ZBTB7B

Further genes annotated to more specific terms (90):
A0A5F8AE49, TRIB3, MAPKAP1, CAV2, LPIN1, ENPP1, BGLAP, PCSK9, IGF1R, STXBP4, ZDHHC7, IGF2, C2CD5, GSK3B, GOT1, RHOQ, INHBB, INS, INSIG2, RAF1, ZFP36L1, CPEB2, PIK3R1, INSIG1, APC,
SLC39A14, FOXO1, POU4F2, KAT2B, TBC1D4, GPLD1, DENND4C, PARP1, PIK3R3, RARRES2, PRKCI, PCK2, PDPK1, EPRS1, SOS1, MAPK1, SHC1, LPIN3, PRKDC, INSR, MTOR, AKT3, AKT2, HDAC9, SYAP1,
LPIN2, PDK2, IGF1, CAPN10, SLC27A4, GRB10, IRS4, PRKCZ, DNAI1, GRB14, PIK3CA, MTCL2, USF1, FOXC2, APPL1, INSRR, PIK3R2, NDEL1, PDK4, PKLR, SOCS7, LOC710798, F7B371, SLC2A4, HRAS,
OTOP1, SOS2, GRB2, IRS2, RB1, MAPK3, SLC27A1, FER, ADIPOQ, A0A1D5R147, AKT1, PPARG, RAB31, BCAR3, FOXO4

GO term: response to insulin
Any process that results in a change in state or activity of a cell or an organism (in terms of movement, secretion, enzyme production, gene expression, etc.) as a result of an insulin stimulus. Insulin is a polypeptide hormone produced by the islets of Langerhans of the pancreas in mammals, and by the homologous organs of other organisms.
Identifier: GO:0032868
Synonyms: response to insulin stimulus
Parent terms: is a response to peptide hormone
Child terms with annotated genes: cellular response to insulin stimulus (93)
